Organism: Xenopus tropicalis
Source: Gene Ontology annotations
Aspect: cellular component
Evidence codes: IBA biological aspect of ancestor; IEA electronic annotation

Genes annotated directly (2):
- snrpd2 (small nuclear ribonucleoprotein D2 polypeptide): part of, IEA
- zcrb1 (zinc finger CCHC-type and RNA binding motif containing 1): part of, IEA; IBA

Genes annotated directly: part of, IBA (9):
pdcd7, rnpc3, sf3b1, sf3b2, snrnp25, snrnp35, snrnp48, snrpg, zmat5

GO term: U12-type spliceosomal complex
Any spliceosomal complex that forms during the splicing of a messenger RNA primary transcript to excise an intron; the series of U12-type spliceosomal complexes is involved in the splicing of the majority of introns that contain atypical AT-AC terminal dinucleotides, as well as other non-canonical introns. The entire splice site signal, not just the terminal dinucleotides, is involved in determining which spliceosome utilizes the site.
Identifier: GO:0005689
Synonyms: minor (U12-type) spliceosomal complex; minor spliceosomal complex
Parent terms: is a spliceosomal complex
